ZKSCAN5 (Homo sapiens): relations recorded in MSigDB transcription factor motif sets

ZKSCAN5 has its expression controlled by ATF3; ELK1; ETS1; ETV7; FOXJ1; NR1H4; TBP.